Organism: Homo sapiens
Source: Enrichr library Virus-Host PPI P-HIPSTer 2020
Set type: human proteins that interact, or are predicted to interact, with a virus or viral protein
Resource: http://phipster.org/

Genes (26):
APP ATM BAG3 BRCA1 CD55 CD8A CDK2 CSNK2A1 EP300 FN1 GRB2 ICAM1 NPM1 SFN SRC STAT1 STAT3 SUMO2 TRIB3 UBC VCAM1 YWHAB YWHAE YWHAG YWHAQ
YWHAZ

Gene set: Human rhinovirus A23 1D (VP1)
